Pathway: BIOCARTA_CREB_PATHWAY
Species: Rattus norvegicus
Database: MSigDB C2, Enrichment Map gene sets
Note: members projected from human orthologs

Genes (19):
Adcy1 Akt1 Creb1 Grb2 Hras Mapk1 Mapk14 Mapk3 Pik3r1 Prkacb Prkar1b Prkar2a Prkar2b Prkca Prkcb Rac1 Rps6ka1 Rps6ka5 Sos1
